Organism: Mus musculus
Source: miEAA, GO Annotations indirect mature

microRNAs (1):
mmu-miR-541-5p

microRNA set: siderophore transport (GO:0015891)
